# ZNF878 (zinc finger protein 878)

Organism: Homo sapiens
Source: ChEA3 tissue library, other lower GI
Content: genes co-expressed with the factor in samples of this tissue

Co-expressed genes (300):
OSTCP1 RP3-468K18.6 TRIM60P18 RP11-562I5.1 RP11-562I5.2 VPS26A SMIM17 ACTR2 FOXD4L5 RP11-458F8.1 BMS1P16 CTD-2561J22.2 RP11-258C19.4 VN1R83P RP11-611L7.2 RP11-242D8.2 RP11-397J20.1 ERVFRD-3 RP11-255H23.5 RP4-800G7.3 RP11-724O16.1 SPCS3 RP11-110I1.5 RAD23B RP11-517P14.7
RP11-326C3.16 CTD-2623N2.3 YWHAZP4 ZNF726 YAP1 AC087350.1 RP11-488L18.4 PURB AC008746.5 BBS10 PCNP RANP4 CATSPERE NXT2 RP11-390G14.1 GOLGA8J IPO7 RP11-478C6.6 NOXRED1 BNIP3P17 POLR2KP1 AC008914.1 RP1-7G5.5 AC069282.6 RP13-210D15.8
EIF1AX RP11-521C10.1 ZRANB2 ZBTB6 GOLGA8CP CTC-471J1.10 VN1R81P MTND6P21 LRRC39 MSTN CGGBP1 TRA2A PAIP1P1 FAM199X UBE2E1 TSLIG3B SNRPGP14 DCD AC073415.2 DENR CTD-2331H12.5 RP11-1365D11.1 UFM1 RP11-573M3.3 ZNF816-ZNF321P
HNRNPA3P12 ZNF670 OCLM ZNF770 HNRNPA3 DPY19L2P4 RP11-686D22.3 TMEM263 CTD-2062F14.2 MTATP6P26 TMEM123 SYNCRIP CYYR1 GTF2A1 CDC42 ZFP2 SCOC RP11-463D19.2 PPP1CB TTC14 DSCC1 UBE2K DDX6 ZBTB26 PTGES3P2
SLC22A16 CCDC82 FAM76B FGFR1OP2 LRRC70 FMR1 SET SRSF10 PTGES3 EIF3EP1 RAB5A GOLT1B RP1-39G22.4 AL109927.1 SFPQ CCNJ TMEM167A IFT80 MAGOH2P HNRNPH1 SAR1A RP11-814E24.3 BMI1 MTND5P28 CTAGE7P
ELOCP19 MIS12 TLCD4-RWDD3 SPATA2P1 FCF1P2 TRMT13 NDFIP1 JRKL RPL31P52 OOSP1P2 MT-ATP8 C18orf54 AP1S2 RP11-346E8.1 AC079753.4 MTND3P10 MBLAC2 RP11-30L15.4 RP11-454L9.2 SLC25A36 NMD3P1 RP11-349G13.3 SCML2P2 RNF146 CBFB
TRUB1 EIF4EP1 CALM2P2 ZNF117 TEX30 RIMOC1 SEPTIN14 RP3-382I10.7 SUMO2P19 CTD-2542C24.14 RP11-365F18.6 SEC63 PRPS1P2 KLRF1 DCAF17 RP11-603J24.9 RP11-155G14.5 C2orf66 MICU2 RUMY4 TMEM167B IMPG1 B3GALNT1 SLC68A2P CD200R1
RP11-526D8.11 RFXAP AKR1B10P2 TIGD7 MYBL1 AL138706.1 GTF2H2C_2 RP11-728K20.1 STAM2 TMED10 ATG4C RP11-585F1.6 IKZF5 IGIP CTD-3105H18.4 SYPL1 SGPP1 NFYB TAS2R20 AC242988.1 ZNF449 ARL13A MTND5P1 HSPE1-MOB4 ZDHHC17
MATN3 ZNF326 FBXO11 PAX6 CHORDC1 ARF6 ZNF833P RANBP6 DCK MTPN RP11-797H7.1 POLI CAPZA1 ALG6 RP11-82K18.2 ZBTB33 SOCS4 HNRNPH3 MTND4LP14 CTD-2124B8.2 GMFB LYSMD3 RP11-382D8.3 ZNF572 RP11-678L1.1
ERLEC1P1 COPS2 ZNF729 FGF8 QKI MTX3 PSMD12 SERP1 PCMTD2 BNIP3P39 TAF1A ZNF781 NAA50 TAF13 UBE2Q2 USP1 SETP17 GXYLT1 EMC2 RP3-418A9.3 RP11-38C17.1 SMIM13 ZFP69 ARL5AP3 ZNF92
AC005776.1 FAR1 RUMY3 CDC50A TRAPPC6B HNRNPA2B1 CTA-246H3.11 CBX3P2 UHMK1 CTC-493P15.2 TAS2R10 CYCSP34 SNX16 RNFT1 SRSF1 LIPI MTND6P5 NHS ZNF25 EPM2AIP1 BCAS2 BCLAF1 DYNLT2 HMGB1 RRM2P3
MZT1 UBE2D1 EFCAB7 PRPF40A RP11-210N13.1 HESX1 TAF5 FAM8A1 UBE2D3P3 PPP6C ZNF182 CLK1 GASK1B ZNF732 RSL24D1P11 RRM2B HAT1 C5orf24 RP11-586E1.1 UBE2FP3 BIVM NUDT21 PMP2 GNPDA2 SLC25A36P1
